Organism: Homo sapiens
Source: ChEA3 tissue library, lymphatic
Content: genes co-expressed with the factor in samples of this tissue

Co-expressed genes (300):
RIOK2, SMARCA5, FAM114A2, DDX21, RECQL, DDX50, ABCE1, UBA2, TFAM, RSL24D1, WDR43, CCDC25, MORF4L1, NMD3, NOL11, AP1S2, PLRG1, LARS1, MATR3, RRN3, NAA30, TTC27, ZNF146, THAP12, PPP1R8,
ESF1, GTF3C3, CEP290, PNPLA8, ZNF849P, PPIL4, NPM1, UTP6, CCT4, PPP4R2, METAP2, MTREX, RDH14, BRMS1L, PCNP, ING2, HS2ST1, SUPT16H, SYNCRIP, EIF3E, NEDD1, HMGB1, ALKBH8, SEPTIN7, MAP4K5,
PHF5A, GABPA, ADSS2, NUP107, DHX40, SRP72, EIF1AX, FAM204A, C11orf58, EIF3M, FBXL3, LARP7, WDR75, SLC25A46, ETF1, RPSAP3, NIFK, RPL7, LIMA1, UGP2, AGPS, C2orf69, RPS3AP5, SSB, RPS23,
RP11-144L1.8, YBX1P10, MRPL47, NUDT21, FABP5, CHSY3, TYW3, EIF2A, CTA-351J1.1, BTBD1, DYNC1LI1, INTS13, GTF2H3, ZC3H15, ITM2A, PNRC2, GOPC, NOLC1, RNF145, NUDT4B, NUDT4P2, XRCC5, AK6, MCMBP, SARNP,
RPL7P10, RPL12P33, CDV3, GLS, TATDN1, DPM1, NPM1P46, RPSAP61, AP1AR, NPM1P9, CDC25A, ATP5F1AP2, RPL7P20, SET, ZNF354C, SETP14, EIF4A3, SAP30, NUP133, TGS1, SLC16A1, RPS3AP25, SYF2, AC009245.3, RPL35AP33,
EIF2S1, RP11-244F12.1, DNAJA2, MRPL30, RPL5P27, WBP4, RP11-50D9.1, COX7A2L, RPL19P20, CAPZA2, KIF20B, RFC1, RPL7AP7, LRRCC1, CCT2, TXNDC9, RPL13AP3, UFSP2, RPS6P22, DHX9P1, USP1, YBX1P2, NAB1, RPL14P3, CBX3,
SNRPB2, RPL37A, EXOC5, CWC22, LY75-CD302, RP11-151F5.2, UBE2E1, PSIP1, PRPF40A, RP11-382A20.3, DNAJC8, HEATR3, HNRNPCP9, MRPL1, RP1-40G4P.1, RPL7P12, NIP7, NCBP2, TXLNG, INTS8, ANKRD28, AGL, RP11-16F15.2, UBE2Q2, ARHGAP42,
PRPF39, ICA1, RPSAP19, FAM162B, KRR1, MRPL17, ARMC1, PPIG, IWS1, GAPDHP67, TAF7, KPNB1, KIAA1143, RTRAF, ERGIC2, ABCB7, NUDCD1, TM9SF3, ZNF181, MRPL50, PFDN4, RPS4XP8, YAP1, EID1, GPX1P2,
CALHM5, HSPD1P5, RP11-133K1.1, SKIC3, EIF4BP6, YWHAH, FEZ1, NBR1, ARMCX5, CUL5, ST13P5, ANKIB1, STK38L, GS1-309P15.4, TPM3P4, FCF1, CCDC82, HLTF, RPS18P12, FEZ2, SRSF3, MRPS21P1, IKBIP, SLC10A6, MAGEH1,
LSM3, TTF1, YRDC, EVC2, FANCM, GAPDHP25, SNW1, RPL7L1, RHOBTB3, AC083873.4, PPP2CB, BIRC2, NKAPD1, ARL5A, AASDH, ALYREF, ST13, RSRC2, RPL7P26, RPS2P35, RPSAP29, NPM1P31, RPL7P48, SMIM30, COPG2,
PPWD1, RPL21P1, SCOC, RPL7P15, VDAC1P5, PPP4R3B, PAQR3, RP11-175P19.2, RPS3AP26, RPS24, RP11-761B3.1, RPL26, RP11-392P7.1, EEF1GP3, GLTPP1, SETSIP, FAM229B, TMEM237, RP11-277B15.1, DHX9, DDX1, RRM1, RNF6, RPS8P10, STT3B,
RPL31P49, KTN1, SF3B6, EIF4EP5, PSMC6, RPL23AP75, AB019441.29, PMS1, ZHX1, BMS1P10, RPS20P14, RP3-375P9.2, YBX1P6, AC009414.1, TMA16, RPL17P41, EIF4E, SPAG9, USP27X, RP11-159H22.1, HSPD1P7, XRCC6P4, EIF3J, HAUS2, SERBP1

Transcription factor: CEBPZ (CCAAT enhancer binding protein zeta)
